# alkylglycerone-phosphate synthase activity

Organism: Pseudomonas aeruginosa PAO1
Source: Gene Ontology annotations
Aspect: molecular function
Evidence codes: IEA electronic annotation

Catalysis of the reaction: 1-acyl-glycerone 3-phosphate + a long-chain alcohol = 1-alkyl-glycerone 3-phosphate + a long-chain acid anion.

Genes annotated directly (1):
- PA3026 (hypothetical protein): enables, IEA

Identifier: GO:0008609
Parent terms: is a transferase activity, transferring alkyl or aryl (other than methyl) groups
